MFSD4A (Homo sapiens): relations recorded in curated interaction databases

MFSD4A interacts with ABCB7 (BioGRID) [PMID 33961781]; ABHD17B (IntAct/BioGRID) [PMID 28514442, 33961781]; ABHD17C (BioGRID) [PMID 33961781]; ABHD3 (BioGRID) [PMID 33961781]; ACAD10 (BioGRID) [PMID 33961781]; ACADSB (BioGRID) [PMID 33961781]; ACSL1 (BioGRID) [PMID 33961781]; ACTA2 (BioGRID) [PMID 33961781]; ADPGK (BioGRID) [PMID 33961781]; AFG3L2 (BioGRID) [PMID 33961781]; AGPAT2 (BioGRID) [PMID 33961781]; AMFR (BioGRID) [PMID 33961781]; APOB (IntAct/BioGRID) [PMID 28514442]; AREL1 (BioGRID) [PMID 33961781]; ARFGEF1 (BioGRID) [PMID 33961781]; ARFGEF2 (BioGRID) [PMID 33961781]; ARMC6 (BioGRID) [PMID 33961781]; ATL2 (BioGRID) [PMID 33961781]; ATL3 (BioGRID) [PMID 33961781]; ATP11C (IntAct/BioGRID) [PMID 28514442]; ATP1A3 (BioGRID) [PMID 33961781]; ATP6AP2 (BioGRID) [PMID 33961781]; ATP6V1H (BioGRID) [PMID 33961781]; ATXN10 (BioGRID) [PMID 33961781]; AUP1 (BioGRID) [PMID 33961781].
MFSD4A interacts with BDH1 (BioGRID) [PMID 33961781]; BRAT1 (BioGRID) [PMID 33961781]; BTAF1 (BioGRID) [PMID 33961781]; C2CD2 (BioGRID) [PMID 33961781]; CAND1 (BioGRID) [PMID 33961781]; CCDC47 (BioGRID) [PMID 33961781]; CD63 (BioGRID) [PMID 33961781]; CDKAL1 (BioGRID) [PMID 33961781]; CDS2 (BioGRID) [PMID 33961781]; CHCHD6 (BioGRID) [PMID 33961781]; CHP1 (BioGRID) [PMID 33961781]; CHRM4 (IntAct/BioGRID) [PMID 28298427]; CIAO1 (BioGRID) [PMID 33961781]; CLN6 (BioGRID) [PMID 33961781]; COG1 (BioGRID) [PMID 33961781]; COG4 (BioGRID) [PMID 33961781]; COQ5 (BioGRID) [PMID 33961781]; COQ8A (BioGRID) [PMID 33961781]; COQ8B (BioGRID) [PMID 33961781]; CPT1A (BioGRID) [PMID 33961781]; CSE1L (BioGRID) [PMID 33961781]; CYBA (BioGRID) [PMID 33961781]; CYFIP2 (BioGRID) [PMID 33961781]; CYP2S1 (BioGRID) [PMID 33961781]; CYSTM1 (IntAct/BioGRID) [PMID 28514442, 33961781].
MFSD4A interacts with DDX19B (BioGRID) [PMID 33961781]; DDX20 (BioGRID) [PMID 33961781]; DECR2 (BioGRID) [PMID 33961781]; DERL2 (BioGRID) [PMID 33961781]; DHCR24 (BioGRID) [PMID 33961781]; DHCR7 (BioGRID) [PMID 33961781]; DHRS13 (BioGRID) [PMID 33961781]; DHRS7B (BioGRID) [PMID 33961781]; DMAC2L (IntAct/BioGRID) [PMID 28514442, 33961781]; DNAAF5 (BioGRID) [PMID 33961781]; DNM1 (BioGRID) [PMID 33961781]; DOP1B (BioGRID) [PMID 33961781]; DTYMK (BioGRID) [PMID 33961781]; EARS2 (BioGRID) [PMID 33961781]; ECHDC1 (BioGRID) [PMID 33961781]; ECPAS (BioGRID) [PMID 33961781]; EI24 (BioGRID) [PMID 33961781]; EPHX4 (BioGRID) [PMID 33961781]; ERAP1 (BioGRID) [PMID 33961781]; ERCC2 (BioGRID) [PMID 33961781]; ESRP2 (BioGRID) [PMID 33961781]; F2RL1 (BioGRID) [PMID 33961781]; FADS3 (BioGRID) [PMID 33961781]; FANCA (BioGRID) [PMID 33961781]; FANCD2 (BioGRID) [PMID 33961781].
MFSD4A interacts with FASTKD1 (BioGRID) [PMID 33961781]; FASTKD5 (BioGRID) [PMID 33961781]; FCSK (BioGRID) [PMID 33961781]; FDFT1 (BioGRID) [PMID 33961781]; FIS1 (BioGRID) [PMID 33961781]; FKBP8 (BioGRID) [PMID 33961781]; GBF1 (BioGRID) [PMID 33961781]; GCN1 (BioGRID) [PMID 33961781]; GEMIN4 (BioGRID) [PMID 33961781]; GK (IntAct/BioGRID) [PMID 28514442, 33961781]; GOLGA7 (IntAct/BioGRID) [PMID 28514442, 33961781]; GPAT3 (BioGRID) [PMID 33961781]; GPAT4 (BioGRID) [PMID 33961781]; HAX1 (BioGRID) [PMID 33961781]; HEATR1 (BioGRID) [PMID 33961781]; HIP1R (IntAct/BioGRID) [PMID 28514442, 33961781]; HSD17B12 (BioGRID) [PMID 33961781]; ICMT (BioGRID) [PMID 33961781]; IFITM3 (BioGRID) [PMID 33961781]; IMMT (BioGRID) [PMID 33961781]; INTS1 (BioGRID) [PMID 33961781]; INTS3 (BioGRID) [PMID 33961781]; IPO11 (BioGRID) [PMID 33961781]; IPO13 (BioGRID) [PMID 33961781]; IPO8 (BioGRID) [PMID 33961781].
MFSD4A interacts with IRAK1 (BioGRID) [PMID 33961781]; JAK1 (BioGRID) [PMID 33961781]; KDELR1 (BioGRID) [PMID 33961781]; LGALS3 (IntAct/BioGRID) [PMID 28514442, 33961781]; LPCAT1 (BioGRID) [PMID 33961781]; LRRC8E (BioGRID) [PMID 33961781]; MAN1A1 (BioGRID) [PMID 33961781]; MAP2K3 (BioGRID) [PMID 33961781]; MFSD3 (BioGRID) [PMID 33961781]; MICOS13 (BioGRID) [PMID 33961781]; MMS19 (BioGRID) [PMID 33961781]; MON2 (BioGRID) [PMID 33961781]; MPDU1 (BioGRID) [PMID 33961781]; MSI1 (BioGRID) [PMID 33961781]; MSMO1 (BioGRID) [PMID 33961781]; MTOR (BioGRID) [PMID 33961781]; MTX1 (BioGRID) [PMID 33961781]; MTX2 (BioGRID) [PMID 33961781]; MZT2B (BioGRID) [PMID 33961781]; NAV1 (BioGRID) [PMID 33961781]; NDFIP2 (BioGRID) [PMID 33961781]; NFXL1 (BioGRID) [PMID 33961781]; NOM1 (BioGRID) [PMID 33961781]; NR2F1 (BioGRID) [PMID 33961781]; NTSR1 (BioGRID) [PMID 33961781].
MFSD4A interacts with OCLN (BioGRID) [PMID 33961781]; PANK4 (BioGRID) [PMID 33961781]; PDS5A (BioGRID) [PMID 33961781]; PDXDC1 (BioGRID) [PMID 33961781]; PEX3 (BioGRID) [PMID 33961781]; PI4KA (BioGRID) [PMID 33961781]; PISD (BioGRID) [PMID 33961781]; POLD3 (BioGRID) [PMID 33961781]; PRAME (BioGRID) [PMID 33961781]; PSEN1 (BioGRID) [PMID 33961781]; PSMD14 (BioGRID) [PMID 30745168]; PTPMT1 (BioGRID) [PMID 33961781]; PYCR2 (BioGRID) [PMID 33961781]; RAB18 (BioGRID) [PMID 33961781]; RAB29 (BioGRID) [PMID 33961781]; RAB38 (BioGRID) [PMID 33961781]; RARS2 (BioGRID) [PMID 33961781]; RELCH (BioGRID) [PMID 33961781]; RER1 (BioGRID) [PMID 33961781]; RFT1 (BioGRID) [PMID 33961781]; RIF1 (BioGRID) [PMID 33961781]; RNF213 (BioGRID) [PMID 33961781]; RSAD1 (BioGRID) [PMID 33961781]; RUSF1 (BioGRID) [PMID 33961781]; SACM1L (BioGRID) [PMID 33961781].
MFSD4A interacts with SAMM50 (BioGRID) [PMID 33961781]; SEC22B (BioGRID) [PMID 33961781]; SEC61A2 (BioGRID) [PMID 33961781]; SFXN4 (BioGRID) [PMID 33961781]; SGPL1 (BioGRID) [PMID 33961781]; SIGMAR1 (BioGRID) [PMID 33961781]; SKIC2 (BioGRID) [PMID 33961781]; SKIC3 (BioGRID) [PMID 33961781]; SLC25A19 (BioGRID) [PMID 33961781]; SLC25A24 (IntAct/BioGRID) [PMID 28514442, 33961781]; SLC25A25 (BioGRID) [PMID 33961781]; SLC25A29 (BioGRID) [PMID 33961781]; SLC25A4 (BioGRID) [PMID 33961781]; SLC25A40 (BioGRID) [PMID 33961781]; SLC25A6 (BioGRID) [PMID 33961781]; SLC27A3 (BioGRID) [PMID 33961781]; SLC35E1 (BioGRID) [PMID 33961781]; SLC39A10 (BioGRID) [PMID 33961781]; SLC39A14 (BioGRID) [PMID 33961781]; SLC39A6 (BioGRID) [PMID 33961781]; SLC5A3 (BioGRID) [PMID 33961781]; SLC7A1 (BioGRID) [PMID 33961781]; SLC7A2 (IntAct/BioGRID) [PMID 28514442, 33961781]; SLCO4A1 (BioGRID) [PMID 33961781]; SMAP2 (IntAct/BioGRID) [PMID 28514442, 33961781].
MFSD4A interacts with SMPD4 (BioGRID) [PMID 33961781]; SPG7 (BioGRID) [PMID 33961781]; SRPRA (BioGRID) [PMID 33961781]; STARD3 (BioGRID) [PMID 33961781]; STAT1 (BioGRID) [PMID 33961781]; STX17 (BioGRID) [PMID 33961781]; SURF4 (BioGRID) [PMID 33961781]; SYNGR2 (BioGRID) [PMID 33961781]; SYNJ2BP (BioGRID) [PMID 33961781]; TAP1 (BioGRID) [PMID 33961781]; TAP2 (BioGRID) [PMID 33961781]; TBCD (BioGRID) [PMID 33961781]; TBL2 (BioGRID) [PMID 33961781]; TBRG4 (BioGRID) [PMID 33961781]; TELO2 (BioGRID) [PMID 33961781]; TFB2M (BioGRID) [PMID 33961781]; THADA (BioGRID) [PMID 33961781]; TM9SF1 (BioGRID) [PMID 33961781]; TM9SF3 (BioGRID) [PMID 33961781]; TMEM126B (BioGRID) [PMID 33961781]; TMEM209 (BioGRID) [PMID 33961781]; TMEM263 (BioGRID) [PMID 33961781]; TMEM41B (BioGRID) [PMID 33961781]; TNFAIP2 (BioGRID) [PMID 33961781]; TNPO1 (BioGRID) [PMID 33961781].
MFSD4A interacts with TNPO3 (BioGRID) [PMID 33961781]; TOMM22 (BioGRID) [PMID 33961781]; TTC27 (BioGRID) [PMID 33961781]; TTI1 (BioGRID) [PMID 33961781]; TUBA1A (BioGRID) [PMID 33961781]; TUBB8 (BioGRID) [PMID 33961781]; TUBGCP2 (BioGRID) [PMID 33961781]; TUBGCP3 (BioGRID) [PMID 33961781]; TVP23C (BioGRID) [PMID 33961781]; UBXN8 (BioGRID) [PMID 33961781]; UCK2 (BioGRID) [PMID 33961781]; UNC93B1 (BioGRID) [PMID 33961781]; VAC14 (BioGRID) [PMID 33961781]; VMP1 (BioGRID) [PMID 33961781]; VPS4A (BioGRID) [PMID 33961781]; VPS51 (BioGRID) [PMID 33961781]; VRK2 (BioGRID) [PMID 33961781]; XPO1 (BioGRID) [PMID 33961781]; XPO5 (BioGRID) [PMID 33961781]; XPO7 (BioGRID) [PMID 33961781]; XPOT (BioGRID) [PMID 33961781]; XRCC3 (BioGRID) [PMID 33961781]; XYLT2 (BioGRID) [PMID 33961781]; ZW10 (BioGRID) [PMID 33961781].